pho (pleiohomeotic)
Drosophila melanogaster, UniBind robust binding sites

Method: ChIP-seq peaks with a well-placed motif match, within 500 bases of a transcription start site

Genes with a site, most supported first (3253):
Fer1, lncRNA:iab8, wrd, CG11069, CG31121, dhd, TrxT, ebi, AP-2alpha, Gsc, NTPase, Drgx, cutlet, yip2, Ndf, da, prd, asRNA:CR44592, Smg5, lncRNA:CR45919, mir-287, FBtr0304303_df_nrg, lncRNA:CR44904, step, lncRNA:CR44918,
Not3, Cndp2, Cul1, lncRNA:CR45267, Optix, ptc, snoRNA:Or-aca5, Su(var)2-10, Not1, Pdrg1, Pal1, eve, asRNA:CR43948, CG12391, E(Pc), ths, snoRNA:Me28S-A1322, cg, mRpS16, L, sbb, mei-W68, par-1, Nnf1a, HnRNP-K,
dom, CG30394, fd59A, CNBP, twi, Slik, trh, eIF1, lncRNA:CR43626, Ythdc1, CG12010, lark, eco, Unr, Doc3, Doc1, lncRNA:CR46451, byn, CG4328, eyg, lncRNA:CR43431, Pitslre, CG4042, Six4, CG12974,
pzg, croc, MED1, eIF3a, CG1074, opa, corto, CG2926, kra, MTA1-like, CG9727, Zif, Dfd, lncRNA:CR45559, CG10055, lap, Poxm, Fer3, CG31342, flfl, ems, su(Hw), RpS5b, CG31279, tRNA:Thr-AGT-1-4,
asRNA:PS4, abd-A, kuk, sr, cona, Dys, bon, Pus1, tin, lbe, cnc, CG5746, CG6454, wdb, wdn, Fer2LCH, Ptx1, CG31998, MED26, CG5273, CG3021, CG11638, CG32814, baggins{}11, sta,
inc, HLH4C, mRpL30, Vsx1, CG12236, CG10555, CR15345, oc, Lim1, His3.3B, Klp10A, CG11085, asRNA:CR45621, sncRNA:204, Top1, mir-4957, FBtr0309667_df_nrg, FBtr0309668_df_nrg, mbt, unc-4, Pfrx, dpp, mid, Lam, Hel25E,
sens-2, wg, CG7231, Bka, snoRNA:Me18S-A1576, Uhg2, RpS2, CG6700, salr, CG15484, CG6180, esg, tup, Lim3, lncRNA:CR44905, cad, CG42238, INE-1{}5425, Clamp, ap, geminin, phtf, CG12159, lin, lncRNA:CR44274,
unpg, mir-14, lncRNA:CR43651, FBtr0472715_df_nrg, psq, Prp8, SmD3, RpS11, Nacalpha, NAT1, Dp, arr, ckn, lncRNA:CR44371, CG42524, CG8399, Lis-1, RpS15, Sema1b, HPS4, grh, asRNA:CR45270, betaTub56D, otp, Isha,
hng1, HmgZ, HmgD, Snp, blw, bs, Tet, Usp5, BtbVII, Gad1, velo, vvl, akirin, Gug, Lmx1a, ind, Nedd4, ftz-f1, serp, Clc, CG17233, CG6951, CG3634, HIPP1, Atox1,
mael, CR33294, HB{}1183, hkb, ctrip, PEK, CG2182, asRNA:CR44093, lncRNA:CR45915, Antp, alphaTub84B, ato, Scm, lncRNA:CR44938, SdhC, Tctp, CG6791, CG31211, svp, Pp1-87B, Vha55, GILT1, Cp190, CG4338, mor,
pnr, lncRNA:CR45630, Abd-B, alt, CG7655, PKD, CG14304, Xrp1, RpS30, Rab1, C15, lncRNA:CR44032, pnt, Pisd, Atg6, Spps, CG13609, Nup358, His2Av, woc, tll, faf, ci, asRNA:CR43957, ey,
toy, snoRNA:Psi28S-3342, 412{}63, lncRNA:CR44498, CG3847, dx, ogre, CHES-1-like, sws, asRNA:CR45620, fs(1)h, transib2{}4596, CCT2, fh, Bap111, Sp1, Imp, feo, nod, CkIalpha, Prx2, acj6, Ahcy, Scamp, Cyp1,
par-6, CG8188, upd1, galectin, ND-15, S, ast, slp1, Spn27A, Hrb27C, Snoo, Akap200, CG13398, tai, Pen, CenG1A, noc, dac, Socs36E, Df31, RpL21, lncRNA:CR44126, Dpit47, Adf1, so,
nito, lig, snoRNA:Psi28S-2949, Uhg4, CG9003, ADD1, RnrS, Oda, fl(2)d, CG13339, Pcf11, Dek, CG14478, Smurf, CG30105, lolal, rib, MED8, CG8929, CG13501, RpS24, lncRNA:CR44764, Pde8, bgcn, Nop60B,
gsb-n, lncRNA:CR44510, Sf3b3, snoRNA:Psi18S-1086, sturkopf, Herc4, CG7879, Cdc37, dlt, alpha-Spec, MEP-1, sty, wit, CTCF, Quasimodo{}947, Quasimodo{}6174, Cpsf6, Idh, Cbl, GNBP3, Doc2, CG4452, CG4022, Cpsf5, Dronc,
CG6685, Dph1, CycA, CG32107, CR43972, Taf4, Lmpt, blot, Eip75B, tey, Prp3, Mi-2, rdgC, Tirant{}1073, Pdss2, TfAP-2, CG11438, CG12581, CG31523, Sec23, pb, Scr, Ref1, CG1142, scaRNA:MeU5-C46,
Ada2b, CG11975, E(var)3-9, Ibf1, Calr, sisRNA:CR46357, snoRNA:Psi18S-1275, RpS29, Cap-H2, MED7, asRNA:CR45016, Elp1, Csk, l(3)neo38, CG6959, CtBP, l(3)L1231, Hexim, Fkbp39, Cyfip, Rbf2, CG32856, Pxt, sqz, pre-mod(mdg4)-T,
pre-mod(mdg4)-Z, pre-mod(mdg4)-K, pre-mod(mdg4)-L, pre-mod(mdg4)-P, pre-mod(mdg4)-J, pre-mod(mdg4)-I, pre-mod(mdg4)-B, pre-mod(mdg4)-G, pre-mod(mdg4)-H, Idh3b, wake, CHKov1, Doc{}CHKov1[Doc1420], RpL4, BCAS2, Hrb98DE, jockey{}2957, dmrt99B, ttk, awd, mod, INE-1{}5544, elav, Hmt4-20, TRAM,
CG11398, br, mir-2496, lncRNA:CR45478, FBtr0304439_df_nrg, FBtr0304440_df_nrg, ph-p, gt, Tlk, CG11444, spoon, CG4119, Sirt4, Act5C, mab-21, Ubi-p5E, CBP, lz, ZAP3, Amun, Bap60, CG12096, nonA, CG45002, B-H2,
pico, Hers, kis, al, Rab5, VGlut, Drp1, G6P, Bem46, Chd1, odd, lncRNA:CR44983, ft, Ncoa6, lncRNA:CR44985, Vps52, Elp4, Tsp26A, ND-51, CG13994, Rca1, Mnn1, lectin-28C, CG13096, obst-B,
SC35, mir-967, FBtr0304239_df_nrg, FBtr0472779_df_nrg, CG9008, lncRNA:CR44860, lncRNA:CR46408, lncRNA:let7C, CG10600, Ttc19, Acn, brat, E2f2, Mpp6, Mondo, eEF2, Nipped-B, Ars2, jing, Tsp42Ef, Incenp, ACC, Nup44A, Buffy, Roc2,
INE-1{}4480, DUBAI, Tmem18, bic, vg, AQP, CG4627, Echs1, asRNA:CR44367, mam, dup, SRPK, CG8180, Khc, CG33017, Hmgs, Vha44, Dolk, CG8306, fab1, CG33981, pogo{}843, Pcl, Lamtor2, CG30120,
sm, Hacl, mago, Tmtc3, CG11170, CR30279, Liprin-gamma, qkr58E-3, PolE4, CycB, CG3520, flea{}877, pita, ocm, pio, RpL41, NaCP60E, CG2811, bab1, Myo61F, CG12099, Pex10, CG13920, asRNA:CR45815, CG7991,
CG12182, CG16985, Awh, Ubi-p63E, Chd64, Uev1A, Membrin, CG10576, Txl, sncRNA:CR43603, Ets65A, zpg, Rexo5, mus312, mrva, CG42307, smg, bol, Dhpr, 412{}962, Klp67A, Uch-L5, Jarid2, NijA, RpL10Ab,
snoRNA:Psi18S-920, lncRNA:CR44551, CG44355, caup, lncRNA:CR44552, CG10948, Wbp2, Arl1, brm, Rbp6, MED19, CG7430, Cat, fal, INE-1{}4715, CG9300, Ltn1, CG43980, jim, Hus1-like, Rm62, CG10286, lncRNA:CR44933, HB{}1242, lncRNA:CR44334,
lds, CG10445, grn, pyd, Ibf2, GstZ2, Unc-115a, CG6621, pros, COX5A, glo, Snx3, CG8031, Droj2, mRpS21, B52, nsl1, SF2, ss, lncRNA:iab4, lncRNA:CR43617, SF1, lncRNA:CR46036, cpo, Ssdp,
CG7985, ChT, CG46318, Mrm2, Ire1, SNF4Agamma, pre-mod(mdg4)-Y, pre-mod(mdg4)-X, pre-mod(mdg4)-AD, pre-mod(mdg4)-AE, pre-mod(mdg4)-W, pre-mod(mdg4)-V, pre-mod(mdg4)-U, pre-mod(mdg4)-C, pre-mod(mdg4)-AB, pre-mod(mdg4)-E, PolA1, Eip93F, CG4374, CycB3, ssh, Nmnat, plum, amon, Ser,
tau, eIF4E6, CG1951, Dr, Zip99C, CG34133, lncRNA:CR46111, ATPsynC, mir-4949, FBtr0309655_df_nrg, FBtr0309656_df_nrg, krz, pan, fd102C, tyn, lncRNA:enrr, CG43867, east, HLH3B, N, CG3556, CG15930, Sas10, RpL17, tRNA:Phe-GAA-1-2,
snoRNA:Psi28S-1232, CG1677, CG2059, CAH3, c12.2, c12.1, BTBD9, Atg8a, sesB, Usp7, Ten-a, lncRNA:CR32636, Bcat, RpL37-1, Chc, CG32576, caz, RpS19a, Rok, Bx, Phf7, unc, CG15445, HMS-Beagle2{}265, HMS-Beagle2265,
CG11885, CG13692, ds, PNUTS, erm, CG4238, tRNA:Gln-CTG-2-3, Atxn7, CG2991, FASN1, Mad, GramD1B, Pgant2, bowl, lncRNA:CR43716, eya, CG34345, poe, CG9515, IP3K1, dpr19, CG33303, Wdfy2, Lrr47, Fatp1,
Ubc2, TTLL4A, cmet, CG33695, G2{}340, salm, eRF3, CG16974, Edem2, CG31729, CG42809, Quasimodo{}360, kuz, lncRNA:CR31840, osi, tweek, lncRNA:CR44392, GCS2beta, CG5131, CR42490, ssp3, tj, cyst, Kua, La,
1360{}4718, CG31678, IKKepsilon, CG9331, Oseg5, CG8677, CG2225, CG42748, Slmap, MFS17, CG17486, gus, vlc, F{}763, wech, blow, lncRNA:CR43724, Lpin, kermit, lncRNA:CR44068, Myd88, CG13954, gem, Hr3, Mat1,
CG12935, en, Mppe, pds5, lncRNA:CR30055, lncRNA:CR45266, Psc, AGBE, shot, RpS23, beta4GalNAcTA, Shrm, Pms2, lncRNA:CR44458, sli, CG8366, Rho1, CG8414, CG5065, unc-104, ACOX1, CG30122, tRNA:Trp-CCA-2-2, Sik3, Toll-7,
lncRNA:CR44627, Sdc, CG9896, Fatp2, Cpes, CG5569, CG4612, Brca2, zip, INE-1{}3476, Usp10, trio, CG9205, Cht2, MsR1, Svil, msn, enc, CG12605, Cip4, Dhc64C, ScsbetaG, Sras, l(3)psg2, mad2,
Tnpo, Ldh, msk, Arp3, ImpE1, ergic53, hry, Hsp22, CG4456, Hsp67Bc, eIF4E1, Ciz1, iPLA2-VIA, lncRNA:CR43990, tna, Dyro, chrb, Mob2, CG10418, nebu, CG17672, lncRNA:CR45172, Srrm1, stwl, dlp,
S{}AGO2[S1008], Mbs, Agpat4, Nrt, Crtc, wnd, lncRNA:CR45433, S{}1056, Rt1b{}5272, polo, Rbbp5, eRF1, Ide, RhoBTB, kni, skd, park, Targ3, MED21, CG9855, rpk, Dlip2, Gmppb, CG14657, rover{}1212,
asRNA:CR44019, lab, lncRNA:CR45901, CG1943, asRNA:CR45908, CG2993, sgll, PolI, asRNA:CR45549, CG9630, hb, Cks85A, TMEM216, Nasp, Pif1B, Pif1A, aqz, drn, rump, Kap-alpha3, sle, asRNA:CR31144, snoRNA:Me18S-C1096, snoRNA:Me18S-A425, CG17734,
CG5214, CG14710, Jupiter, DCAF12, Spt3, Desat1, Su(var)3-7, rin, CG7530, Hsc70-4, Zip89B, lncRNA:bxd, cal1, cher, lncRNA:CR45223, CG31122, tRNA:Pro-TGG-1-5, CG7702, asRNA:CR45028, gukh, snRNP-U1-C, Hs6st, Regnase-1, Fancd2, Fancm,
InR, CASK, loco, mbc, Nup98-96, CG33111, eIF4G2, Rox8, CG5986, mask, CG5808, Saf-B, fd96Cb, dan, CG31098, SppL, CG5500, CG31075, mino, lncRNA:CR45566, Moca-cyp, fkh, lncRNA:CR43126, snu, Prp39,
snoRNA:291, Bicra, Pglym78, CG11882, Usp1, Pcd, Nlp, Nph, RpS7, dco, mesh, G9a, CG3038, cin, CG3704, mus81, usp, CG4313, CG4199, Unc-76, csw, trol, CG18508, dnc, INE-1{}1940,
cib, Tip60, tyf, bi, Alms1a, pon, CG6927, XRCC1, CG3309, Snx27, IntS6, CG3198, CG14441, Setd3, lncRNA:CR43837, Pdp, Rab39, CR33222, snoRNA:Or-aca2, RpS6, Trxr1, Trf4-1, Ptpmeg2, CG9689, l(1)G0289,
Rph, CG2145, hep, mew, CG15742, Rbp1-like, Tim9a, Nipsnap, eas, CG4928, B-H1, X11L, lncRNA:CR43492, CG6891, CG7101, htk, INE-1{}4976, lncRNA:CR45465, run, CG1532, Septin1, CG17598, CG17600, CG11617, Tbc1d15-17,
smo, CG17078, CG11601, Pi3K21B, Ent1, RpLP1, CG13690, lncRNA:CR43717, Tspo, CG14352, Rab3GAP1, RFeSP, CG17660, mRpL48, CG7289, Tbcd, CG11723, CG9967, PIG-Wa, CG46448, oaf, Slh, CG8814, Ifrd1, lilli,
Rrp1, gammaTub23C, okr, CG3558, sob, lncRNA:CR43823, lncRNA:CR45449, Naprt, Cf2, CG3008, CG8891, Pgant5, lncRNA:CR44744, fusl, CG9175, mmy, CG9536, IFT52, COX5B, chm, CG5958, Ziz, Brd7-9, CG34132, SmE,
Pp2A-29B, CG13088, Tsp29Fb, Taf11, und, Trp1, me31B, Utx, CG34367, pim, Cand1, CG31869, lncRNA:CR45724, lncRNA:CR44586, crol, CycY, CG6785, CG6770, lncRNA:CR44589, bun, Ref2, Sirt1, DnaJ-H, CG10859, CG7110,
Hacd2, CG18507, Arpc1, Orc5, vig, lncRNA:CR45374, lncRNA:CR44861, CG31743, CLIP-190, Dhc36C, mEFTs, lncRNA:CR44489, Fas3, CG10283, ScpX, CG17597, L2HGDH, CG10431, RpL30, CG31800, mib2, Polr1D, Dpm1, CG10137, spi,
pogo{}421, sick, pr, neb, RtGEF, CG10949, Arpc2, CR43158, Max{}5289, FB{}480, snRNA:U4:39B, Cr1a{}6033, Nubpl, lncRNA:CR43765, Tif-IA, RpL5, Spf45, CG40191, INE-1{}3204, CG17883, CG14464, INE-1{}4436, INE-1{}5091, CG34200, Src42A,
Ttc7, bin3, lncRNA:CR46075, koi, p47, U2A, CSN4, slv, sut1, Rs1, RagC-D, LRP1, CG42615, RyR, CG8172, snoRNA:Me28S-G3255a, snoRNA:Me28S-A982a, tsu, Tsen15, asRNA:CR45132, Pdk, CG46319, CG18011, asRNA:CR43467, CG46321,
SLO2, Galphao, CG30015, CG42336, Cam, lncRNA:CR43900, Den1, Iswi, Taz, mRpL18, sca, lncRNA:CR46336, INE-1{}5008, Drl-2, GLaz, Fsn, drk, mars, mip120, tum, Uba3, CG16935, CG13344, AGO1, mir-4978,
FBtr0309641_df_nrg, ReepB, asRNA:CR44368, Sdb, Achl, Sec61beta, snoRNA:Or-CD4, kn, Lap1, CG12963, Poxn, CG8314, Prosbeta1, Rrp42, Sema2b, lncRNA:CR43650, CG6426, CG8950, Mov10, CG46491, tRNA:Ala-TGC-2-1, Camp, eIF3c, Mapmodulin, adp,
CG5742, lncRNA:CR44421, Phb2, ena, hppy, hpo, CG16926, CG11180, FAM21, exu, galla-1, CG9344, Xbp1, MFS16, Panx, CG9485, TAF1C-like, MESK2, CG44249, Rtf1, lncRNA:CR44759, CG13532, eIF2Bdelta, roh, Dcp-1,
apt, Sesn, CG46429, ytr, gbb, Ak2, Not11, IntS1, tsr, mAChR-A, CG4622, G5A{}3444, miple2, RabX6, CG32483, CG13896, dpr20, indra, Bro, CG17249, RpL23A, Elp5, CG1275, CG1146, PAN3,
CG11537, ckd, eIF5B, CycJ, CG14971, dar1, PIG-B, CG32263, Ack, lncRNA:CR45156, TP53INP, Src64B, RhoGEF64C, Srp54k, Gen, tant, Jon65Ai, CG13293, Sf3b6, lncRNA:CR44522, mRpL50, smid, SMSr, lqf, Pura,
Mcad, RecQ4, ERR, Atg18a, CG7182, foi, GstO1, CG13305, Pex7, CG6511, CG32022, PGRP-LA, PGRP-LF, Hsp27, CG33700, Taf2, CalpB, lncRNA:CR46006, E(z), Cnep1r2, lncRNA:CR44714, mir-4968, CG6083, ND-SGDH, RhoGAP68F,
CG32112, CG10171, stv, Tgi, CtsK1, Pex1, Mpcp2, shd, RecQ5, CrebA, mbf1, l(3)73Ah, spd-2, Apl, CG9705, mus302, Ogdh, Mip, CG7692, tap, UQCR-Q, CG46525, sncRNA:641, Adgf-B, lncRNA:CR45392,
skl, MESR6, ash1, Deaf1, Fibp, CG14186, lncRNA:CR44679, kin17, Pcif1, Ddx1, Rich, Csp, H{}2194, lncRNA:CR46348, lncRNA:CR45661, CkIIalpha, S{}1121, ND-AGGG, l(3)80Fj, Cont, tub, INE-1{}3797, lncRNA:CR45580, lncRNA:CR46352, Enoph,
Hph, mtd, Cerk, CG1172, Rab23, plx, jagn, CG10979, CG2017, Pak, CG1307, twr, agt, rn, Pbp95, Tc1-2{}2278, CG8032, p, CG44227, jockey{}1268, ich, CG11970, CG11980, CG31100, Glut4EF,
Fancl, Npc2e, knk, Nuak, pug, wkd, CG6923, CG43062, GstD1, Scgbeta, CG17202, yrt, Dip-B, 140up, Polr2B, Dop1R1, Set8, Afti, ATPsynE, put, His4r, INE-1{}4040, CG6966, Glys, pad,
CG10311, Fas1, Irc, Sf3a1, cysu, CG14321, INE-1{}4750, tRNA:Gly-TCC-1-4, asRNA:CR45104, CG14312, CG8064, gl, lncRNA:CR14310, fru, CG6040, CG6195, CG31220, 1360{}5722, MED25, cic, CG4360, MFS9, Atpalpha, mod(mdg4), sp3,
CG31174, dnd, CG6678, lqfR, AdipoR, CSN6, Rassf, CenB1A, CG31457, ATPsynCF6, Sec13, Rpn9, Hmgcr, Rpt5, RanBP3, CG10214, CG10375, CG13603, CG5902, lncRNA:CR44092, jar, Pp1alpha-96A, CG7006, Ythdf, bai,
Gnpat, RpL27, Lnk, CG5913, CCAP-R, CG43116, E(spl)mbeta-HLH, gro, CG6425, ball, CG14252, Men-b, CG42813, CG31064, l(3)mbt, CG5934, Gfat2, Alg13, superdeath, eEF1gamma, Trc8, kay, CG7903, Sas-6, CG15525,
CG11504, Rpp14a, CG7950, CG9747, CG2218, cindr, RpL6, Zmynd8, CG1910, nero, heph, Rad23, INE-1{}5408, asRNA:CR44029, asRNA:CR44030, 1360{}1546, ATPsynbeta, CG11076, Actbeta, CG32816, INE-1{}4807, sdk, CG11403, Atf3, fs(1)N,
DAAM, CG14795, deltaCOP, Coa8, CG16903, mir-3641, FBtr0309629_df_nrg, FBtr0309630_df_nrg, CG2924, Zw10, Klp3A, sgg, Gas8, DIP-alpha, Rala, INE-1{}1942, VhaAC39-1, CG6428, asRNA:CR45481, peb, CG44774, CG15465, rg, AdamTS-B, Usp30,
CG16721, lncRNA:CR44499, schlank, Top3beta, wuho, kdn, CG3918, CG42340, CG17717, Cdc7, CG3226, sov, CG4586, Atg5, Dok, Tbh, UbcE2H, Miga, Moe, rdgA, CG7246, HP1b, AP-1gamma, CG17754, CG1354,
Ypel, CG34408, Hk, CG2887, PPP4R2r, spri, CG2202, CG2186, Rpt3, CG11122, SrpRalpha, Dlic, rtv, INE-1{}5882, lncRNA:roX2, CkIIbeta, CG1578, rudhira, Lsm12a, lncRNA:CR44568, Tomosyn, Tis11, lncRNA:CR33963, CG4404, lncRNA:CR44621,
NFAT, Nna1, Grip91, lncRNA:CR42861, CtsB, amrt, CG14414, CG11655, Gmap, lncRNA:CR45523, Mvd, Gapdh2, tay, vap, CG12698, CG34015, eIF4H1, mthl1, SNRPG, goe, mRpL22, wcy, CG5004, CG8675, f,
CG8568, CG12991, raskol, Sh, Helena{}4937, CrebB, tRNA:Pro-CGG-2-1, HP1D3csd, Tao, CG14223, COX6B, CG18809, CG33932, Rpp20, Rab10, CG17068, RhoGAP19D, lncRNA:CR45610, Ntf-2, Dd, CG1486, dod, sol, slgA, asRNA:CR45611,
l(2)gl, asRNA:CR43609, asRNA:CR44969, CG3164, spen, Dus1, asRNA:CR46262, Nle, Sf3b1, CG13689, CG13949, Pino, TBC1D23, Charon, CG4887, CG7420, Eno, Rrp40, CG17712, CG17648, Su(dx), lectin-22C, Uch, CG34174, Sec24CD,
HemK2, Snapin, Tnpo-SR, colt, HINT1, RpS21, CG3104, CG9643, toc, Hydr2, Snx1, drm, lncRNA:CR43822, CG43707, lncRNA:CR44078, INE-1{}4982, Juan{}303, lncRNA:CR44057, lncRNA:CR45791, Traf4, l(2)k05819, CG3652, CG15439, RpL27A, FIG4,
CG15628, l(2)05714, mRpL28, S2{}309, CG8892, CG34126, Rtnl1, Col4a1, CG31650, CG33995, CG44000, CG44001, qtc, Msp300, vri, CG14024, cl, CG7382, DIP-eta, CG11030, CG9171, Kdm5, Gal, H2.0, CG9117,
CG31643, CG9154, Kr-h2, Kr-h1, PDZ-GEF, Fic, Acox3, retm, frj, Phf5a, CG31638, CG11050, cup, CG34310, homer, CG17378, nrv1, l(2)k09022, milt, Nuf2, Wnt4, Wnt10, CG5149, gudu, lncRNA:CR43857,
CG5973, RapGAP1, Tep3, Herp, r2d2, 297{}323, RpL36A, snoRNA:Psi28S-2648, Megf8, Bsg, Pvr, Btk, strat, mtsh, RpS13, CG17292, asRNA:CR45341, D12, Chrac-14, Acer, Sema1a, tRNA:Asp-GTC-1-5, Hnf4, SoxN, lncRNA:CR44615,
CG9586, Mco1, scat, FucTB, numb, Oatp30B, CG17855, lncRNA:CR43621, gcm2, CG33299, Nckx30C, CG13123, Fkbp59, Etl1, CG5885, CG4598, CG4658, CG5846, bib, lncRNA:CR13130, RpL7, Ripalpha, CG5676, Pten, Hand,
CG5390, CG4968, l(2)SH0834, GATAd, CG5355, Klp31E, SmB, KdelR, STUB1, INE-1{}6203, CG6443, CG6729, CG17124, CG6495, Art8, dUTPase, ab, lncRNA:CR44145, CG6766, asRNA:CR46070, lncRNA:CR44591, Pex19, CG31759, Fam92, pdm2,
CG5787, lncRNA:CR44971, Vha68-2, Tap42, beta'COP, CG9302, CG42810, ics, asRNA:CR31845, CG46301, mTTF, asRNA:CR44850, Rab14, l(2)34Fd, spel1, tRNA:Gly-GCC-2-1, osp, CG15269, stc, dao, wor, lncRNA:CR44862, sna, lace, lncRNA:CR44867,
PRL-1, CG46309, crp, pkaap, cni, fzy, mRpL4, chif, CG5888, BuGZ, LSm7, Cse1, CG32832, CG34313, CG34106, beat-IIIa, beat-IIIc, Polr2J, CG15141, dl, BicD, Sgt, Oli, lncRNA:CR44410, CG5674,
RpS26, ncm, Ntf-2r, bsf, Mst36Fa, CG31751, lncRNA:CR44769, lncRNA:CR43804, CG43814, lncRNA:CR43817, CG31793, CG10492, drl, CG17544, CG31798, Alp12, CG13085, Pax, CG10026, CG13077, msb1l, PCNA2, CG10366, lncRNA:CR44978, fbp,
bsh, CdGAPr, CG10466, INE-1{}4026, barr, lok, hopper{}4662, CG31688, Fs(2)Ket, CG31673, CG9265, INE-1{}5355, bur, l(2)k14505, Tsp39D, nrv3, His4:CG31611, His3:CG31613, Lamp1, INE-1{}4195, CG2201, INE-1{}2262, lncRNA:CR44917, G6{}549, CG17490,
lncRNA:CR46268, cta, BckdhB, Haspin, CG17683, Gprk1, RpL38, Doc3-element{}619, d4, FB{}640, sxc, INE-1{}3155, CG10417, lncRNA:CR42646, lncRNA:CR44127, EcR, Vha16-1, Hsepi, PGAP3, chk, CG45092, Epac, Tsp42Ea, CG30159, pk,
pwn, mir-4977, FBtr0309613_df_nrg, FBtr0309614_df_nrg, lncRNA:CR44202, CG1620, az2, INE-1{}3061, Orc1, CG1360, scra, mRpL52, CG12107, LRR, Coq9, Gapdh1, PolZ1, TTLL12, puml, CG8726, Hey, Vps28, sand, Cul4, udd,
Nup50, Asap, Pabp2, CG42516, Pbp49, CG14757, pnut, pdm3, Lnpk, rgr, lncRNA:CR44281, Ggamma1, MrgBP, CCT8, CG30349, AIMP1, PAN2, babo, flz, Vang, GstE13, CG18659, Hydr1, Pkn, wun,
brp, CG1888, asRNA:CR45281, Map60, Mmp2, FB{}3631, CG1648, CG34033, PCB, asRNA:CR44293, eIF3j, CG1371, dmpd, Ccs, CG34221, CAP, RNaseZ, CG12909, RanBPM, CG7220, CG33144, lncRNA:CR44299, LTV1, cag, CG12942,
luna, shn, CG9084, Syx6, Fpps, Tapdelta, CG30022, inv, pyr, Mgtor, Zip48C, exp, otk, EndoG, asRNA:CR45264, CG8860, CG8841, garz, CG8520, Lac, Dh44-R2, fdl, fra, Amph, lncRNA:CR45279,
Mvk, CG33672, Nup188, CG13148, CG13319, sug, TppII, ND-MWFE, lncRNA:CR45278, ATP8A, bbc, lncRNA:CR44366, PheRS-m, RN-tre, Rcd1, pea, CG13016, CG13018, VGAT, CG8468, CG8547, conv, Sps1, CG8617, lncRNA:CR45277,
PRAS40, Cpsf160, Asx, ttv, snoRNA:Me28S-U1848, snoRNA:Me28S-C3227b, snoRNA:Me28S-C3227a, snoRNA:Me18S-C1366, CG10139, CG10151, ND-B15, CG7639, Tirant{}833, mRpL41, lncRNA:CR44463, Arf6, CG8155, CG12964, Pgant1, Vha36-1, CG8187, eIF2Bgamma, CG8195, CG30089, Gpo1,
ATPCL, Tmem131, Ufc1, Asph, Shark, mrj, asRNA:CR43898, Nox, CG4282, CG30096, Syn2, DAT, gprs, Picot, eEF1beta, Ehbp1, Paip1, lncRNA:CR45997, l(2)k01209, cnk, mthl3, qkr54B, Patronin, RpL18A, MESR4,
UQCR-6.4, CG42239, CG10936, CG4984, CG5773, CG10912, Naus, CG5726, nopo, mir-11182, FBtr0472930_df_nrg, lncRNA:CR45147, pen-2, Ote, Tango8, Pepck2, Rgk2, 3S18{}853, CG5493, Vps51, Mctp, CG15083, MetRS, Jheh2, asRNA:CR46485,
Fkbp12, Rgk1, CG15905, Kpc2, 1360{}2246, Ate1, Hsl, plu, RpS18, CG13430, BORCS7, CG9945, Hil, Rcd6, dpr1, insc, sktl, dgt3, Prosalpha3, Treh, tRNA:Gly-GCC-1-13, tRNA:Trp-CCA-2-6, Sara, twz, CG33225,
CG10321, CG42362, CG42363, stum, CG43982, lncRNA:CR43983, Fili, GlcT, ari-2, dve, wdp, qkr58E-2, qkr58E-1, px, CG11362, CG4294, RpS16, Vps20, jbug, nahoda, Nup214, ReepA, CG3788, CG42741, l(2)k09913,
Mtmr6, RabX1, mi, Alg3, lncRNA:CR45325, egl, Nxt1, asRNA:CR44807, ken, CG5339, Lpt, Nap1, kcc, SERCA, Taldo, alpha-Catr, CG16787, Sox14, snama, CG4049, CG3253, spag, CG42568, DnaJ-60, betaTub60D,
Fcp1, CG3511, CG3663, Mid1, GstE12, NKAIN, asRNA:CR43466, CG2765, CG3776, RpL19, gsb, gol, CG34038, Kr, p130CAS, Prp4k, E(bx), mth, Ptpmeg, lncRNA:CR45378, klar, BORCS6, lncRNA:CR46249, lncRNA:CR42719, lncRNA:CR43334,
MED30, Rev1, lncRNA:CR43883, CG13907, Glut1, Aplip1, ru, hfp, Psa, CG13917, CG12105, CG13926, asRNA:CR45814, CG8001, CG12024, dre4, lncRNA:CR44536, mu2, Cnb, Oseg2, Mrtf, CPT2, CG2162, CG32486, ND-30,
MnM, Girdin, CG14966, PIG-C, CG12016, Dpm2, Strip, Gtpx, kst, Drsl6, CG32264, Scsalpha1, CG10866, CG14984, CG14989, CG14995, VhaM9.7-c, CG43367, ImpL2, CG1316, srw, mRpS6, DopEcR, Syx17, CG13722,
Tie, CG11357, CG32243, lncRNA:CR43882, DIP-delta, Msr-110, sif, DnaJ-1, Usp47, scny, CG32409, PXo, CG42269, asRNA:CR46005, D19B, CG43293, CG13300, sfl, SP1173, CG10077, melt, corn, CG14829, BHD, CG14830,
pst, Sec63, CG42458, CG7546, CG7492, Ank2, pbl, Tmem43, lncRNA:CR32368, syd, Srp9, exex, RNaseX25, CG8042, Cds, Uba2, mus301, Setx, CG42445, mthl7, Uxs, Arl5, Prim1, CG7083, GAPcenA,
Oseg1, Exo70, CG43163, CG6683, rhea, Tsp66E, mfr, CG5087, Use1, Hsp26, asRNA:CR43481, Hsp23, Shc, Atat, Nf-YA, Bet3, CG3529, INE-1{}2147, phol, CG3552, asRNA:CR45873, CG3434, CG44838, CG42673, Prps,
Ubc4, SH3PX1, vsg, ATPsynB, CG42268, Ae2, I-2, scramb1, lncRNA:CR46003, Rbfox1, CG11811, ND-13B, lncRNA:CR45247, klu, CG32069, Irbp18, APP-BP1, FoxK, lncRNA:CR44713, lncRNA:CR44715, lncRNA:CR44717, scyl, lncRNA:CR44361, lncRNA:CR44723, CG7394,
Akr1B, RIOK1, Polr3H, FBgn0261353, FBgn0261381, CG14132, Muc68D, mir-314, FBtr0304291_df_nrg, FBtr0472756_df_nrg, Klp68D, viaf, vers, Pbgs, lncRNA:CR45658, CG10660, lncRNA:CR45681, CG10657, CG10654, eIF2beta, nst, sowah, ara, Ptp69D, SmD1,
snoRNA:Me28S-A774b, RpS12, caps, cmb, Spt20, Liprin-beta, Vps36, Rt1b{}990, DCTN1-p150, CG8833, CG32137, D, nuf, INE-1{}3275, HGTX, mop, bmm, Tdrd3, Tom, mnd, CG16959, asRNA:CR45396, Pdi, Pex3, CG32147,
asRNA:CR45397, INE-1{}3332, Tollo, CG12355, CG7841, gdl, gdl-ORF39, AGO2, INE-1{}3389, dop, CG12301, mrn, CG7656, Phs, Pgant8, fwe, CG12713, CG15715, Pka-C3, elgi, CG10516, Brr2, Hip14, Tasp1, elg1,
Trs20, Tmx3, l(3)72Dn, CG13055, lncRNA:CR32160, ringer, Agpat3, Gagr, fax, Mipp1, asRNA:CR45895, CR18217, Arts, Dab, Lasp, CG43954, CG9706, eIF3e, nudC, Exn, CG3764, Papst2, scaf6, rogdi, CG7724,
Cad74A, frc, Coq4, CG34250, Oatp74D, CG7564, CycT, Eip74EF, CG32191, Grd, Ir75c, Prestin, Wdr92, lncRNA:CR45922, CG13698, mRpS26, geko, grim, MYPT-75D, Nufip, Atg3, Indy, lncRNA:CR32027, arx, CG6843,
Naxd, CG14079, nes, asRNA:CR46048, asf1, l(3)76BDm, Rnf146, Papss, Usp32, Rab8, Su(z)12, Pfdn6, CG7668, CG42674, SCCRO4, Pex23, alphaSnap, CG32425, BNIP3, Pss, knrl, CG4074, CG4186, Spc105R, NOF{}Pka-R1-FB-NOF,
CSN3, CG11456, lncRNA:CR45243, CG10565, chb, AsnS, CG10510, CG10508, Eip78C, CG33288, Syx7, Cdk12, VhaM9.7-b, COX8, lncRNA:CR45920, CG11247, Polr2H, eg, CG7139, lncRNA:CR43995, INE-1{}2170, RpLP0, CG7130, lncRNA:CR45972, laza,
ArfGAP3, CG32452, CG14450, CG11367, SPoCk, CG33170, Arf1, CG11109, asRNA:CR45969, UQCR-11, Tim17b, DhpD, CG14641, CG1090, lost, Karybeta3, lncRNA:CR44157, Nep2, Ubc6, CtsF, lncRNA:CR44103, ksr, CG2519, Pi4KIIalpha, Dph4,
RpL13A, Spec2, CG12170, Xe7, Madm, Sym, Osi24, Osi2, Osi19, Dmtn, gpp, CG15177, sunz, Taf1, mir-993, FBtr0304177_df_nrg, FBtr0472810_df_nrg, lncRNA:CR43435, lncRNA:CR42651, CG1105, CG1965, lncRNA:CR45906, CG10068, CR42875, gfzf,
sas, asRNA:CR45909, thw, lncRNA:TS14, nxf4, Taf7, EMC1, CD98hc, ImpE3, CG10903, CG11035, unc-45, Coq2, lncRNA:CR45215, CG31259, Mkk4, SLIRP2, lncRNA:CR44937, CG8112, M1BP, CG8202, CG9801, ScsbetaA, CG11983, Kcmf1,
neur, hyx, ps, CG16779, CG9399, p23, trbd, dmt, hyd, Mpi, CG5359, CG3909, Mical, lncRNA:CR45054, TAF1B, Invadolysin, CG6254, CG12814, jumu, Rfx, cwo, CG6345, INE-1{}2395, asRNA:CR44018, CG14683,
CG46459, CG6567, CG4511, CG4570, ZnT86D, RpL3, CG6693, lncRNA:CR45055, PGRP-LB, CG14721, Lk6, CG6962, CG31368, CG10005, mfas, Tk, KLHL18, GCC185, ATP8B, CG4702, lncRNA:CR45582, DNAlig3, CG5608, Hsp70Ba, Octbeta2R,
CG6225, Su(fu), Arp1, PolQ, CG12538, Hrb87F, kmr, rdx, foxo, CG9624, cv-c, CG8461, kibra, btsz, CG42788, Gyc88E, Mau2, CG31344, Caf1-55, Set, FBgn0263740, FBgn0263755, Atx2, spn-E, ND-23,
Fbxl7, Hel89B, srp, lncRNA:CR44133, GATAe, IKKbeta, CG5013, lncRNA:CR45212, Mic26-27, CG5916, Bin1, sra, lncRNA:CR45639, lncRNA:CR45640, tara, ema, Decay, CG42342, CG14903, Scp2, CG14892, Adsl, Patr-1, CG5292, Prx3,
tRNA:Val-CAC-1-1, lncRNA:CR46035, Lgr1, CG43102, Nnk, cdm, CG7208, Arp5, INE-1{}4826, repo, eIF1A, CG15803, lncRNA:CR45634, CG7675, FBgn0264751, CG31224, CG31229, Mekk1, CG7720, Mpc1, CG42613, Ppcs, vib, lncRNA:CR43451, CG6231,
subdued, Vha13, ClpX, CG4390, mdlc, Sirt2, Pi3K92E, Syp, RpS20, snoRNA:Psi18S-1295, Adss, Synd, CG15696, Rlip, INE-1{}6233, RhoGAP93B, CG7044, Tbc1d22, rtet, Rab11, pre-mod(mdg4)-AA, pre-mod(mdg4)-O, pre-mod(mdg4)-N, bap, lbl,
lncRNA:CR44089, lncRNA:CR44033, CG31176, glec, SKIP, CG34377, Sar1, Rpn7, AP-2mu, CG5377, Nrx-1, Pfdn5, CG5346, Irk1, CG46310, CG31145, eIF3d1, nau, CG10208, snRNA:U1:95Ca, Pli, TfIIA-S, INE-1{}2249, Gdh, CG12268,
CG31140, Rab7, Epp, KrT95D, Mettl3, Hsp68, SMC1, CG18428, eIF4EHP, CG5515, Orct2, CG18528, CG13623, ana1, snRNA:U6:96Ab, snRNA:U6:96Ac, REPTOR, CG31126, CG13627, CG46316, tok, CG13630, lili, CG34150, CG11771,
tnc, shams, CG11920, vig2, lobo, RpS27, Nup37, sisRNA:CR46364, GlnRS, RIOK2, msi, jigr1, mir-92a, FBtr0304336_df_nrg, FBtr0472719_df_nrg, Tsp96F, CG5447, scrib, Stalker{}1427, beat-VII, Yif1, Ets97D, CG14257, CG6066, CG5880,
spn-D, CG34293, PolA2, CG18766, lncRNA:CR46085, CG5984, pll, TfIIA-L, CG5611, Mtl, Ets98B, trv, CG34354, lncRNA:CR46078, larp, asRNA:CR46105, mIF2, CG9986, CG10011, WASp, spg, Doa, lncRNA:CR45030, alpha-Man-Ib, Pdhb,
lncRNA:CR31044, Brd8, Cisd2, stg, CG45544, Dop1R2, Kul, Rnb, ca, ncd, CG15514, RpS8, CG31038, CG7896, sima, Fer1HCH, CG15535, mRpS18C, CG15536, tmod, CG2246, zfh1, wts, CG15546, lncRNA:CR44041,
5-HT7, CG1542, Zwilch, CG1750, spn-F, CG1607, lncRNA:CR46119, RpS3A, Ank, CG33978, asRNA:CR45198, Abcd1, PMCA, dati, CaMKI, CG11360, bt, Gyf, INE-1{}2713, INE-1{}3309, CaMKII, Cals, Arf4, CG32017, TART-A{}4601,
ninja-Dsim-like{}5478, HeT-A{}6282, RhoGAP1A, CG13377, ewg, CG3777, svr, vnd, spdi, su(sable), Dredd, INE-1{}5276, RpL22, lncRNA:CR44966, CG32815, Cdc45, Rpp21, CG14626, ssx, futsch, Rab27, mei-38, Nmdar2, Mur2B, trr,
arm, Rbcn-3B, Edem1, Ocrl, eIF2Bepsilon, moody, D2hgdh, wapl, CG3630, Grp170, Raf, CG2841, egh, brv3, Pi4KIIIalpha, CG32795, w, CG3939, ec, CG6414, CG43689, lncRNA:CR46349, Fas2, CG4041, Hgsnat,
Ptp4E, Rnp4F, Vsx2, CG34434, OtopLa, Rab18, jockey{}3023, Tre1, CG33080, CG15771, MAPk-Ak2, pogo{}65, Grip, sqh, dtn, Rbcn-3A, lncRNA:CR45530, CG15891, CG3815, CG3823, swa, Marf, Pink1, pod1, C3G,
CG14431, Inx2, CG4615, CG8300, roo{}78, Cph, ct, Hira, Acat1, RpS14a, Dhdds, RpS14b, Ubr3, sdt, sni, lawc, Trf2, org-1, Nrg, CG12112, CG12065, CG12081, Caf1-180, Hexo2, CG2004,
CG1785, ric8a, c11.1, BCL7-like, Zdhhc8, CG32700, Gga, LysRS, Hecw, nej, lncRNA:CR44016, btd, CG45060, CG9691, Cht6, alpha-Man-Ia, INE-1{}5324, flw, Psf3, Neb-cGP, CG2889, nocte, CG1628, Tango5, CG15211,
Tirant{}5840, Ant2, sbr, Pgls, CG1582, CG15208, Pa1, HP5, Evi5, Uba5, Polr2A, Tango10, dy, Hsc70-3, CG10347, ATP7, CG1492, regucalcin, mdu, CG1824, Fpgs1, CG15728, lncRNA:CR44619, Agpat1, CG4645,
rsh, lic, Chpf, MFS10, lncRNA:CR45018, IP3K2, RpS15Aa, CG1640, CG2691, CG12177, mus101, Mrgn1, g, Pdcd4, asRNA:CR43833, inaE, jub, CG11590, na, CG13404, sbm, CG14411, CG14406, pdgy, lncRNA:CR44831,
CG33177, lncRNA:CR44662, Cox17, CG15027, Dbct, gce, Prp5, shtd, CG6294, CG6299, Grip128, Alg14, lncRNA:CR44893, CG15646, CG12708, CG9281, CG15601, Polr3A, Rhp, sordd1, CR44383, CG15602, sordd2, sd, sun,
FBgn0259700, disco-r, disco, ERp44, CG3632, Had1, U2af50, PIG-Q, CG9992, CG4239, mei-41, TH1, hang, AnxB11, CG9902, INE-1{}4180, Pp2B-14D, CG9784, Nup153, CG32573, CG42512, Ubr1, xmas, CG5445, CG43658,
Ankle2, asRNA:CR44124, chas, Socs16D, Taf9, CG8142, Ucp4A, CG15814, Spt7, CG32554, CG7536, Ada3, CG43229, upd2, CG32547, asRNA:CR45714, Pgant7, Xrcc2, Ggt-1, HisRS, Hou, CG6659, CG6961, S6KL, CG42450,
CG7326, Dora, RhoGAP18B, CG7914, CG14194, CG8051, kek5, ND-18, car, Grip84, CG14207, Shawn, Rcd-1, e(y)3, Zw, Cdc42, CG12702, tRNA:Pro-CGG-1-1, Dop2R, Rab35, l(1)G0004, Tak1, lncRNA:CR43862, lncRNA:CR43838, Cbs,
Mnr, peng, bbx
